# abnormal Leydig cell morphology

Organism: Mus musculus
Source: Mouse Genome Informatics, Mammalian Phenotype annotations of single-gene genotypes

any structural anomaly of the interstitial cells that are found adjacent to the seminiferous tubules in the testicle and produce testosterone in the presence of luteinizing hormone (LH); Leydig cells are polyhedral in shape, display a large prominent nucleus, an eosinophilic cytoplasm and numerous lipid-filled vesicles

Genes whose perturbation gives this phenotype (13):
- Bdkrb2 (bradykinin receptor, beta 2): Bdkrb2<tm1Jfh>/Bdkrb2<tm1Jfh> PMID:16604193
- Star (steroidogenic acute regulatory protein): Star<tm1Klp>/Star<tm1Klp> PMID:10976923
- Ins2 (insulin II): Ins2<Akita>/Ins2<+> PMID:16604193
- Trim37 (tripartite motif-containing 37): Trim37<Gt(RRO307)Byg>/Trim37<Gt(RRO307)Byg> PMID:27044324
- Rnf168 (ring finger protein 168): Rnf168<Gt(156B6)Cmhd>/Rnf168<Gt(156B6)Cmhd> PMID:21552324; Rnf168<Gt(405F11)Cmhd>/Rnf168<Gt(405F11)Cmhd> PMID:21552324
- Abca1 (ATP-binding cassette, sub-family A member 1): Abca1<tm1Jdm>/Abca1<tm1Jdm> PMID:15026428
- Nr0b1 (nuclear receptor subfamily 0, group B, member 1): Nr0b1<tm1.1Lja>/Y PMID:11564714
- Dhh (desert hedgehog): Dhh<tm1Amc>/Dhh<tm1Amc> PMID:11090455
- Gnrhr (gonadotropin releasing hormone receptor): Gnrhr<hh>/Gnrhr<hh> PMID:22918878
- Ddx25 (DEAD box helicase 25): Ddx25<tm1Mld>/Ddx25<tm1Mld> PMID:15096601
- Acsbg1 (acyl-CoA synthetase bubblegum family member 1): Acsbg1<tm1Mld>/Acsbg1<tm1Mld> PMID:19167491
- Sult1e1 (sulfotransferase family 1E, member 1): Sult1e1<tm1Song>/Sult1e1<tm1Song> PMID:11713234
- Nkx2-1 (NK2 homeobox 1): Nkx2-1<tm1Shk>/Nkx2-1<tm1Shk> PMID:12399445

Further genes annotated to more specific terms (63):
Cnot7, Lhb, Fanca, Amh, Six5, Ptdss2, Wwox, Wdr11, Plekha1, Kiss1r, Aspm, Kit, Sh2b1, Zbtb16, Taf4b, Rfx2, Patz1, Xpa, Clcn2, Map7, Gata4, Sgpl1, Ddr2, Lhcgr, Amhr2,
Cdkn2c, Men1, Bmi1, Hhat, Safb, Arx, Acox1, Fancg, Bcs1l, Ar, Bcl2l2, E2f6, Bmp8b, Upk1a, H3f4, Gnrh1, E2f1, Fam20c, Kif18a, Nhlh2, Egr4, Fgf9, Cdk4, Mad2l2, Prokr2,
Kiss1, Sirt1, Fancm, Egr1, Mettl13, Cyp19a1, Tsc22d3, Nr5a1, Nf1, Prl3c1, Ing2, Hsd17b3, Kitl

Identifier: MP:0002786
Parent terms: is a abnormal testis interstitial tissue morphology
Child terms with annotated genes: increased Leydig cell number (45); decreased Leydig cell number (23); ectopic Leydig cells (1); Leydig cell hypertrophy (3); Leydig cell atrophy (2); abnormal Leydig cell differentiation (12)
